Organism: Danio rerio
Source: FishEnrichr library GO Molecular Function 2018
Set type: genes annotated to a Gene Ontology molecular function

Genes (9):
si:dkey-103e21 casp10 casp20 casp23 caspbl caspb caspa casp8l1 casp8

Set: cysteine-type endopeptidase activity involved in execution phase of apoptosis (GO:0097200)
